peptide cross-linking (GO:0018149)
Drosophila melanogaster, FlyEnrichr library GO Biological Process GeneRIF Predicted zscore

Set type: genes predicted for the term from their co-expression with genes already linked to it

Genes (72):
Acf, ago, Ask1, asp, Brca2, Cenp-C, Chd1, chif, chm, Chro, ck, da, Delta, dom, Duox, dx, E(bx), east, elg1, Etl1, Fs(2)Ket, G9a, Girdin, Gug, hang,
hop, Hsf, Ino80, jumu, kis, klar, l(2)gl, lola, Mi-2, msl-1, Mgtor, mus101, N, nito, Nup153, Nup358, ovo, pcs, Polr2A, polybromo, Ptp4E, Ptp69D, pzg, Ranbp21, raptor,
rictor, rno, Rok, rt, S, Sas-4, sdk, Set8, Sfmbt, shg, skd, sl, Spt6, srl, ssp2, Top2, ttk, Tudor-SN, Ubr3, wde, woc, zld
